Organism: Rattus norvegicus
Source: Gene Ontology annotations
Aspect: biological process
Evidence codes: IEA electronic annotation; IEP expression pattern; IMP mutant phenotype; ISO sequence orthology; ISS sequence or structural similarity

Genes annotated directly (12):
- Gsx2 (GS homeobox 2): involved in, IEA; ISO
- Ak1 (adenylate kinase 1): involved in, IEP PMID:9920788
- Ak3 (adenylate kinase 3): involved in, IEP PMID:9920788
- Dpysl2 (dihydropyrimidinase-like 2): involved in, IEP PMID:14751288
- Sema3a (semaphorin 3A): involved in, ISS; ISO
- Lrrk2 (leucine-rich repeat kinase 2): involved in, IEA; ISO
- Efna2 (ephrin A2): involved in, IEP PMID:12234653
- Kif14 (kinesin family member 14): involved in, IEA; ISO
- Mecp2 (methyl CpG binding protein 2): involved in, IEP PMID:12605461
- Pax6 (paired box 6): involved in, IMP PMID:14736749
- Enpp1 (ectonucleotide pyrophosphatase/phosphodiesterase 1): involved in, IEP PMID:18565716
- Fut1 (fucosyltransferase 1): involved in, ISS; ISO

Genes annotated directly: acts upstream of or within, ISO (18):
- Slit1 (slit guidance ligand 1)
- Sall1 (spalt-like transcription factor 1)
- Nr2e1 (nuclear receptor subfamily 2, group E, member 1)
- Eomes (eomesodermin)
- Pcnt (pericentrin)
- Ankrd11 (ankyrin repeat domain 11)
- Slit2 (slit guidance ligand 2)
- Chd7 (chromodomain helicase DNA binding protein 7)
- Ttc8 (tetratricopeptide repeat domain 8)
- Lhx2 (LIM homeobox 2)
- Arx (aristaless related homeobox)
- Ext1 (exostosin glycosyltransferase 1)
- Crtac1 (cartilage acidic protein 1)
- Id2 (inhibitor of DNA binding 2)
- Dlx2 (distal-less homeobox 2)
- Fezf1 (Fez family zinc finger 1)
- Rpgrip1l (Rpgrip1-like)
- Ski (Ski proto-oncogene)

Genes annotated directly: involved in, ISO (5):
Agtpbp1, Csf1r, Nfix, Zic1, Zic3

Further genes annotated to more specific terms (19):
- Atf5 (activating transcription factor 5)
- Dicer1 (dicer 1 ribonuclease III)
- Dlx5 (distal-less homeobox 5)
- Erbb4 (erb-b2 receptor tyrosine kinase 4)
- Fgfr1 (Fibroblast growth factor receptor 1)
- Mir200a (microRNA 200a)
- Mir200b (microRNA 200b)
- Mir200c (microRNA 200c)
- Mir9-1 (microRNA 9-1)
- Mir9-2 (microRNA 9-2)
- Mir9-3 (microRNA 9-3)
- Ogdh (oxoglutarate dehydrogenase)
- Rac1 (Rac family small GTPase 1)
- Robo1 (roundabout guidance receptor 1)
- Robo2 (roundabout guidance receptor 2)
- Sall3 (spalt-like transcription factor 3)
- Srf (serum response factor)
- Uncx (UNC homeobox)
- Wnt5a (Wnt family member 5A)

GO term: olfactory bulb development
The progression of the olfactory bulb over time from its initial formation until its mature state. The olfactory bulb coordinates neuronal signaling involved in the perception of smell. It receives input from the sensory neurons and outputs to the olfactory cortex.
Identifier: GO:0021772
Parent terms: is a animal gross anatomical part developmental process; part of olfactory lobe development
Child terms with annotated genes: olfactory bulb interneuron differentiation (21); tangential migration from the subventricular zone to the olfactory bulb (9); olfactory bulb mitral cell layer development (3)
